# FLT1 (fms related receptor tyrosine kinase 1)

Organism: Homo sapiens
Source: KEA3, STRING.bind library
Content: physical partners from STRING

Interacting proteins (76):
PDGFA, LRRK2, PLG, VEGFB, PECAM1, GRB2, MICAL2, PIK3CB, DOCK1, KDR, ERBB4, HSP90AB1, DOCK4, ENTHD1, SHC4, PIK3R2, CRKL, CBLC, CBL, CRK, FYN, PLCG1, NCK1, VEGFD, PIK3CD,
PDGFB, PIK3R1, ERBB3, SHC2, YES1, NCK2, CADM4, EPN3, PIK3CA, GPC1, SRC, FLT4, ATR, GRAP2, SHC1, DOCK3, ERBB2, LRRK1, PIK3CG, CD2AP, EPN1, PLCG2, VEGFC, PTPRQ, HSPG2,
CBLB, SHC3, GRAPL, GRAP, MMP14, PIK3R3, DOCK2, FRK, LCT, EPN2, NRP2, CDC42, LCTL, VEGFA, EGFR, ANOS1, KL, NRP1, DOCK5, KLB, A1BG-AS1, PGF, FLRT3, RPS27A, PPP4R3A,
PTPN11
